# hsa-miR-323a-5p

Organism: Homo sapiens
Source: DIANA-TarBase v9

Targets supported by HITS-CLIP (216):
SUGP2, CNTN2, ADCY3, EIF3M, TMCC3, RAB11B, LBR, NOVA1, TNFAIP1, HS6ST3, DHX30, CNTNAP2, RABGAP1, SRCIN1, KCNMA1, PCLO, WASF3, BCL11B, BCORL1, SLC52A3, CEP20, PNRC1, CACNB4, LUZP1, DCUN1D4,
AKAP6, GRK3, LONP1, PELO, PSD3, ATXN7L3B, NME5, SGIP1, CDKL5, SMAD3, CDH6, PGAP1, SVBP, NDUFC2, SYTL4, VIRMA, STAM, YAP1, BCR, SYNE1, CKB, TFDP1, TIAL1, RERE, KMT2A,
VPS13A, PIAS1, DYNC1H1, MAGEE1, NRP2, SCN1A, FDFT1, SEPTIN7, PLCD1, TP53BP2, MRPS35, WWP1, CD81, MIS12, ADD2, GLB1L3, PPP2R2D, POLR3K, ASTN1, TRPC4AP, PTK2, TANC2, GUCY1B1, LOXL2, SPTSSA,
SSX2IP, FOXO3, CGGBP1, IMMT, HIVEP2, NNAT, CRIM1, NUCB1, GRIA4, HEYL, ZFAND3, NALCN, DHX8, SMAD2, CNOT4, ZBTB21, CCT2, AKR1B1, ANK2, EYA3, ANKS1B, C14orf119, NTRK3, RHOB, ABCC8,
PPP1R21, UPF1, NR2C1, COPG1, ZBTB7B, SKIL, ARAP2, PTPRA, DGKI, GPHN, PLXNA4, IDH3G, ABAT, KDM4B, CSE1L, GLCE, ITSN1, ZMAT4, CTSC, QDPR, MTERF3, DGLUCY, P4HTM, WDR1, DMAP1,
OGFRL1, GPI, PDHA1, SPRTN, NSUN2, ATP8A2, MAFB, ARHGAP35, CSMD3, GNA11, FAM171A2, CANX, ENSG00000289517, AFF3, PPIL4, ZNF687, DCC, USP22, FLNA, BICRA, MARK1, SLC25A36, TXNIP, TEF, DCTN4,
HNRNPM, KCNQ3, PTPRK, GCFC2, IFT172, SRCAP, DGKG, GET1, CORO1A, TLL2, INTS14, PLXNA2, PURA, EFR3B, MRPL15, ENC1, RAPGEF4, ZNF207, LIMK1, NXPE3, SLC2A3, CCT6A, PYGB, DOP1A, LUC7L2,
GPR12, COG1, ATXN2, NEFM, ANKAR, SENP3-EIF4A1, RPS6KC1, CLASP2, RNF14, GNPAT, PCBP2, SORT1, EIF4A1, PRPS1, STK24, ACO2, BBS7, BLTP1, AP2A1, PLEKHM2, CLSTN3, NIPBL, TTC13, USP24, RCAN2,
FMC1-LUC7L2, ENSG00000282034, DPH1, PGM2, PPM1E, WDFY4, ARHGDIA, CCAR1, ECHS1, VLDLR, AMOTL1, GABBR2, SLITRK5, SPRYD3, ENSG00000266953, SERBP1
